GO term: glutathione gamma-glutamate hydrolase
Species: Pseudomonas aeruginosa PAO1
Database: Gene Ontology annotations
Description: Catalysis of the reaction: glutathione + H2O = L-cysteinylglycine + L-glutamate.
Identifier: GO:0036374
Synonyms: glutathione hydrolase activity
Parent terms: is a omega peptidase activity; is a threonine-type peptidase activity
Aspect: molecular function
Evidence codes: IBA biological aspect of ancestor; IEA electronic annotation

Genes annotated directly (2):
- ggt (gamma-glutamyltranspeptidase): enables, IEA; IBA
- PA0361 (gamma-glutamyltranspeptidase): enables, IEA; IBA
